KIF26B (Homo sapiens): relations recorded in curated interaction databases

KIF26B interacts with ANKLE2 (IntAct/BioGRID) [PMID 26496610]; ASB8 (BioGRID) [PMID 24337577]; BMI1 (BioGRID) [PMID 24457600]; BUB1 (IntAct/BioGRID) [PMID 26496610]; CASK (IntAct/BioGRID) [PMID 26496610, 32707033]; CBLL1 (IntAct/BioGRID) [PMID 26496610]; CDC42 (BioGRID) [PMID 31871319]; CDK1 (BioGRID) [PMID 22768111]; CDK2 (BioGRID) [PMID 22768111]; CDK5 (BioGRID) [PMID 22768111]; CDK6 (BioGRID) [PMID 22768111]; DLG1 (IntAct/BioGRID) [PMID 26496610]; GSK3A (BioGRID) [PMID 36779422]; GSK3B (BioGRID) [PMID 36779422]; KATNAL2 (IntAct) [PMID 26929214]; KCNJ2 (IntAct) [PMID 32541000]; LIN7B (BioGRID) [PMID 33961781]; LIN7C (IntAct/BioGRID) [PMID 26186194, 26496610, 28514442, 33961781]; LYN (BioGRID) [PMID 34079125]; MAP4K4 (IntAct/BioGRID) [PMID 20936779]; MPP7 (IntAct/BioGRID) [PMID 26496610]; MX1 (BioGRID) [PMID 25447205]; NEDD4 (BioGRID) [PMID 22768111]; NTRK1 (BioGRID) [PMID 25921289]; OCLN (BioGRID) [PMID 34079125].
KIF26B interacts with PHLPP1 (BioGRID) [PMID 33397691]; PRNP (BioGRID) [PMID 36543142]; RAC1 (BioGRID) [PMID 31871319]; RAC2 (BioGRID) [PMID 31871319]; RAC3 (BioGRID) [PMID 31871319]; RHOB (BioGRID) [PMID 31871319]; RHOD (BioGRID) [PMID 31871319]; RHOF (BioGRID) [PMID 31871319]; RHOG (BioGRID) [PMID 31871319]; RHOH (BioGRID) [PMID 31871319]; RND1 (BioGRID) [PMID 31871319]; RND2 (BioGRID) [PMID 31871319]; RNF123 (BioGRID) [PMID 29676528]; SFN (IntAct/BioGRID) [PMID 36931259]; TRAF2 (BioGRID) [PMID 25416956]; VIRMA (BioGRID) [PMID 29507755]; WBP11 (IntAct/BioGRID) [PMID 26496610]; YWHAB (IntAct/BioGRID) [PMID 36931259]; YWHAE (IntAct/BioGRID) [PMID 36931259]; YWHAG (IntAct/BioGRID) [PMID 36931259]; YWHAH (IntAct/BioGRID) [PMID 36931259]; YWHAQ (IntAct/BioGRID) [PMID 36931259]; YWHAZ (IntAct/BioGRID) [PMID 36931259]; ZC3H13 (IntAct/BioGRID) [PMID 26496610].